alpha-glucosidase activity
Xenopus tropicalis, Gene Ontology annotations

Catalysis of the hydrolysis of terminal, non-reducing alpha-linked alpha-D-glucose residue with release of alpha-D-glucose.

Identifier: GO:0090599
Parent terms: is a glucosidase activity
Child terms with annotated genes: amylo-alpha-1,6-glucosidase activity (1); glucan 1,4-alpha-glucosidase activity (3); alpha-1,4-glucosidase activity (3); Glc3Man9GlcNAc2 oligosaccharide glucosidase activity (1); glucan 1,3-alpha-glucosidase activity (1); Glc2Man9GlcNAc2 oligosaccharide glucosidase activity (1)
Aspect: molecular function
Evidence codes: IEA electronic annotation

Genes annotated directly (3):
- gaa (alpha glucosidase): enables, IEA
- ganc (glucosidase alpha, neutral C): enables, IEA
- si (sucrase-isomaltase): enables, IEA

Further genes annotated to more specific terms (6):
agl, gabpb1, gabpb2, ganab, mogs, sap130
